Organism: Mus musculus
Source: Enrichr library miRTarBase 2017
Set type: experimentally supported targets of a microRNA
Resource: http://mirtarbase.mbc.nctu.edu.tw/

Genes (20):
Bloc1s6, C5ORF22, Cds2, Cmtm5, Crkl, Glul, Ifnar1, Mmp25, Ndor1, Nfia, Ppp2r3c, Mbp, Prlr, Prr3, Psat1, Rab33b, Sgpp1, Tafa1, Zbtb44, Zmat3

Gene set: mmu-miR-450b-3p
